Organism: Homo sapiens
Source: Alliance of Genome Resources disease annotations
Evidence codes: IAGP association of genotype and phenotype

Associated genes (1):
- ERCC6 (ERCC excision repair 6, chromatin remodeling factor): implicated, IAGP

Disease: age related macular degeneration 5
An age related macular degeneration onferred by heterozygous mutation in the ERCC6 gene on chromosome 10q11.
Identifier: DOID:0110028
Synonyms: ARMD5
Parent terms: is a age related macular degeneration
